Organism: Homo sapiens
Source: miEAA, miRPathDB GO Biological process mature

microRNAs (44):
hsa-miR-1-3p, hsa-miR-124-3p, hsa-miR-1277-3p, hsa-miR-130a-3p, hsa-miR-135a-5p, hsa-miR-138-5p, hsa-miR-140-5p, hsa-miR-145-5p, hsa-miR-17-5p, hsa-miR-199a-3p, hsa-miR-200a-3p, hsa-miR-200c-3p, hsa-miR-203a-3p, hsa-miR-204-5p, hsa-miR-205-5p, hsa-miR-206, hsa-miR-211-5p, hsa-miR-214-3p, hsa-miR-218-5p, hsa-miR-22-3p, hsa-miR-221-3p, hsa-miR-223-3p, hsa-miR-23a-3p, hsa-miR-26a-5p, hsa-miR-29a-3p,
hsa-miR-29b-3p, hsa-miR-302a-5p, hsa-miR-34a-3p, hsa-miR-34a-5p, hsa-miR-34c-5p, hsa-miR-378a-3p, hsa-miR-381-3p, hsa-miR-451a, hsa-miR-452-5p, hsa-miR-497-5p, hsa-miR-548l, hsa-miR-548n, hsa-miR-630, hsa-miR-6740-5p, hsa-miR-6814-3p, hsa-miR-6872-5p, hsa-miR-7844-5p, hsa-miR-7849-3p, hsa-miR-9-5p

microRNA set: regulation of osteoblast differentiation
